Set: nucleotidyltransferase activity
Species: Homo sapiens
Database: Harmonizome dataset GO Molecular Function Annotations 2015
Description: Catalysis of the transfer of a nucleotidyl group to a reactant. (Gene Ontology, GO_0016779)
Link: http://amigo.geneontology.org/amigo/term/GO:0016779
Set type: molecular function

Genes (120):
EIF2B3, PCYT1B, POLR3A, POLM, FLAD1, MOCS3, PAPOLA, OAS2, POLD1, FPGT, RNGTT, TUT4, TENT2, POLE, PAPSS2, UAP1, POLR3H, CRCP, POLR2C, UAP1L1, POLE3, OAS3, CDS2, POLR3B, NMNAT2,
POLR2I, POLR1G, TUT7, POLR2H, POLE2, RPAP1, POLR3G, POLI, DKC1, TEP1, POLD4, CGAS, POLD2, POLR3C, MYBBP1A, POLR2D, POLR1A, REV3L, POLR1H, TENT4A, NEXMIF, POLR3K, GDPGP1, POLR2B, CRPPA,
PRIMPOL, POLE4, PAPOLB, FICD, POLR2J, POLR1D, MED20, CTU1, OASL, PCYT1A, POLR2M, USP14, CTU2, REV1, ABL1, POLR2F, POLR2E, POLA1, POLR3D, OAS1, POLR1E, POLR3F, POLQ, PTGES3, POLB,
CHRAC1, GALT, POLR2K, POLD3, PCYT2, PRIM1, POLK, DNTT, PNPT1, NMNAT3, POLG2, PAPSS1, POLA2, POLR1C, NMNAT1, GMPPB, POLG, TENT4B, POLR1B, POLN, PRIM2, MTPAP, GPHN, POLR2G, NANS,
CMAS, CDS1, POLR2L, CTDP1, POLRMT, MED21, POLR3GL, GMPPA, TRNT1, POLL, PAPOLG, TERT, UGP2, THG1L, TUT1, TAMM41, POLR1F, POLH, POLR2A, COASY
